Idiopathic Generalized Epilepsy 12
Rattus norvegicus, Rat Genome Database disease ontology annotations

An idiopathic generalized epilepsy that has material basis in heterozygous mutation in the SLC2A1 on chromosome 1p34.2.

Identifier: DOID:9009304
Synonyms: EIG12
Parent terms: is a Idiopathic Generalized Epilepsy
Evidence codes: ISO sequence orthology

Genes annotated directly (1):
- Slc2a1 (solute carrier family 2 member 1): ISO from OMIM; ISO from ClinVar PMID:10980529
